secretory granule organization (GO:0033363)
Rattus norvegicus, miEAA, GO Annotations indirect mature

microRNAs (1):
- rno-miR-181a-5p
